MP_INCREASED_RESPIRATORY_QUOTIENT
Mus musculus, MSigDB 2026.2.Mm, Mammalian Phenotype Ontology

increase in the ratio of the volume of carbon dioxide released to oxygen consumed by a body tissue or an organism compared to controls

Exact source: MP:0010378

Members (71):
Acot11, Acot13, Adam29, Adck2, Aida, Alkal2, Ang6, Apmap, Aprt, Arhgef11, Bmal1, Caskin1, Cav1, Ccdc122, Ccny, Cep19, Ces1d, Ces1g, Cidec, Clic5, Cox7a2, Cox7a2l, Cpe, Creb3, Ctf1,
Cx3cl1, Dhtkd1, Dnal1, Dppa1, Dusp1, Epc2, Epm2a, Fabp3, Fgfr1, Fmo5, Fto, Fus, Fyb1, Gpr45, Hadha, Il1r1, Immt, Kcnj3, Kdm3a, Lclat1, Lcorl, Lypd3, Mapk8, Mark4, Med28,
Mfsd2a, Mpzl3, Nadk2, Ncoa3, Nmral1, Npy6r, Nr2c2, Or12d17, Plin5, Pnn, Pnpla2, Prg2, Prkar2b, Rapgef3, S100a6, Sik3, Slurp1, Spp1, Tmem68, Trip6, Zbed6
